abducens nerve formation (GO:0021599)
Mus musculus, miEAA, GO Annotations indirect mature

microRNAs (7):
- mmu-miR-155-5p
- mmu-miR-466d-5p
- mmu-miR-466i-5p
- mmu-miR-466k
- mmu-miR-466l-5p
- mmu-miR-5132-5p
- mmu-miR-877-5p
